Gene set: ASTROCYTE
Species: Homo sapiens
Database: Enrichr library TISSUES Curated 2025
Set type: genes or proteins expressed in a tissue or cell type
Resource: https://tissues.jensenlab.org/Search

Genes (26):
ATG16L2 CSNK1G3 FRMD5 TXNRD1 PKM ZGRF1 ASCC1 APOBEC3H KIAA1549L HOOK3 CHRDL1 MTDH PGM1 DNAI3 AHNAK2 DNM2 CXCR3 NEMF EIF2S3 CXCL11 TRIM6-TRIM34 ATP6V0A2 CD164 ZNF660 SACS
SNAP47
